# combined oxidative phosphorylation deficiency 22

Organism: Mus musculus
Source: Alliance of Genome Resources disease annotations
Evidence codes: IEA electronic annotation

A combined oxidative phosphorylation deficiency that has material basis in homozygous or compound heterozygous mutation in the ATP5A1 gene on chromosome 18q21.1.

Associated genes (1):
- Atp5f1a (ATP synthase F1 subunit alpha): implicated via orthology, IEA based on ATP5F1A (Hsa)

Identifier: DOID:0111498
Synonyms: COXPD22
Parent terms: is a autosomal recessive disease; is a combined oxidative phosphorylation deficiency
